Compound: N-Oleoyldopamine
Species: Homo sapiens
Database: DSigDB
Evidence: PubChem bioassay activity

Targets (29):
- NR5A2 (nuclear receptor subfamily 5 group A member 2)
- NR2F2 (nuclear receptor subfamily 2 group F member 2)
- CHRM5 (cholinergic receptor muscarinic 5)
- MC4R (melanocortin 4 receptor)
- CYP2C19 (cytochrome P450 family 2 subfamily C member 19): Potency 12.5893 uM
- ADAM10 (ADAM metallopeptidase domain 10)
- PPP5C (protein phosphatase 5 catalytic subunit)
- CYP1A2 (cytochrome P450 family 1 subfamily A member 2)
- CFTR (CF transmembrane conductance regulator)
- CYP2C9 (cytochrome P450 family 2 subfamily C member 9): Potency 1.5849 uM
- IDH1 (isocitrate dehydrogenase (NADP(+)) 1): Potency 4.6109 uM
- HSP90AA1 (heat shock protein 90 alpha family class A member 1)
- PPP1CA (protein phosphatase 1 catalytic subunit alpha)
- PLA2G7 (phospholipase A2 group VII)
- DRD3 (dopamine receptor D3): Potency 3.9811 uM
- CYP3A4 (cytochrome P450 family 3 subfamily A member 4): Potency 3.1623 uM
- ATXN2 (ataxin 2): Potency 19.9526 uM; Potency 25.1189 uM; Potency 35.4813 uM
- PRNP (prion protein (Kanno blood group))
- DRD1 (dopamine receptor D1): Potency 0.6513 uM; Potency 4.6106 uM
- TDP1 (tyrosyl-DNA phosphodiesterase 1): Potency 1.0323 uM; Potency 2.9093 uM
- IDE (insulin degrading enzyme): EC50 8.943 uM
- BCL2L11 (BCL2 like 11): EC50_uM 8.057 uM
- ADAM17 (ADAM metallopeptidase domain 17)
- TP53 (tumor protein p53): Potency 12.5893 uM
- MTOR (mechanistic target of rapamycin kinase): Potency 3.6898 uM; Potency 5.2119 uM
- NCOA3 (nuclear receptor coactivator 3)
- ALOX15 (arachidonate 15-lipoxygenase): Potency 3.9811 uM
- DRD2 (dopamine receptor D2)
- PLK1 (polo like kinase 1): Potency 23.7781 uM
